# substance abuse

Organism: Homo sapiens
Source: Rat Genome Database disease ontology annotations
Evidence codes: IAGP association of genotype and phenotype; IDA direct assay; IEP expression pattern; ISO sequence orthology

A substance-related disorder that involves a maladaptive pattern of substance use leading to significant impairment in functioning.

Genes annotated directly (11):
- SLC6A4 (solute carrier family 6 member 4): sexual dimorphism, IAGP PMID:21140256
- CALM2 (calmodulin 2): IEP PMID:17205118
- APOL2 (apolipoprotein L2): IEP PMID:17205118
- DRD4 (dopamine receptor D4): IAGP PMID:34828440 | onset, IAGP PMID:33544778
- EHMT2 (euchromatic histone lysine methyltransferase 2): ISO PMID:30321610
- HTR1B (5-hydroxytryptamine receptor 1B): sexual dimorphism, IAGP PMID:28923721 | susceptibility, IAGP PMID:12496953
- NRG1 (neuregulin 1): susceptibility, IAGP PMID:27353026
- SEMA3B (semaphorin 3B): IEP PMID:17205118
- HTR1A (5-hydroxytryptamine receptor 1A): IAGP PMID:26926882
- OXTR (oxytocin receptor): IDA PMID:30308385
- ADRA2A (adrenoceptor alpha 2A): sexual dimorphism, IAGP PMID:21140256

Further genes annotated to more specific terms (269):
ABCA1, ABCB1, ACADS, ACHE, ACSL6, ACTG2, ADH1B, ADH1C, ADH5, ADORA2A, AGER, AIF1, AK5, AKT1, ALDH2, ANKK1, AOAH, APC2, APP, ARC, ARRB2, ASTN2, AVP, BACE1, BCHE,
BDNF, BMAL1, CALB1, CALM1, CAMK2A, CAMK2B, CAMK2N1, CAMK4, CARTPT, CASP3, CASP8, CASP9, CAST, CAT, CCHCR1, CCKAR, CCL5, CD4, CD40LG, CD55, CD8A, CDH13, CDK20, CDK5, CENPCP1,
CFH, CHRM5, CHRNA3, CHRNA5, CHRNA6, CHRNB4, CLOCK, CNR1, CNR2, COL28A1, COMT, CREB1, CREBBP, CRH, CRHBP, CRHR1, CRHR2, CRY1, CSMD1, CUBN, CYP27B1, CYP2D6, CYP2E1, CYP46A1, DAGLA,
DAGLB, DBH, DBI, DCSTAMP, DCX, DLG4, DRD1, DRD2, DRD3, EP300, EPHX1, ERCC1, FAAH, FDFT1, FDPS, FGF2, FHIT, FKBP15, FKBP5, FMR1, FOS, FOSB, FSHB, GABBR1, GABBR2,
GABRA2, GABRB3, GABRG2, GAD1, GAD2, GAL, GALR1, GATA4, GCC1, GDNF, GFAP, GGT1, GHSR, GJA1, GPHN, GRIA1, GRIA2, GRIN1, GRIN2A, GRIN2B, GRM2, GRM5, GSTM1, GSTP1, GSTT1,
HCRT, HDAC2, HDAC8, HMGB1, HOMER2, HS3ST4, HTR2A, HTR2C, HTR3A, HTR3B, HTR6, HTR7, IGF2, IL10, IL1B, IL6, KCNJ6, KCNN2, LARGE1, LHB, LINGO2, LRP1, MAOA, MAP2K5, MAPK1,
MAPK14, MAPK3, MAPK8, MB, MC4R, MCM5, MGLL, MIR146A, MIR191, MIR195, MIR206, MIR21, MIR30A, MKI67, MMP2, MMP9, MTARC1, MTARC2, MYO5B, NAPEPLD, NCAM1, NCSTN, NGF, NOS1, NPAS2,
NPY, NPY1R, NPY2R, NPY5R, NR3C1, NR3C2, NTF3, NTRK2, OPRD1, OPRK1, OPRL1, OPRM1, OXT, PCOLCE2, PDE4B, PDE4D, PDE6C, PDYN, PENK, PER1, PER2, PER3, PICK1, PLAT, PNOC,
POMC, POU5F1, PPARA, PRDM2, PRKACA, PRKG1, PRL, PROKR2, PSD3, RALY, RAPGEF5, RBFOX1, RELA, REST, RGS10, RGS17, RGS2, RGS4, RPL18A, SCARB1, SELL, SERPINA5, SGCZ, SH3RF3, SHBG,
SLC1A2, SLC6A3, SLC6A9, SLC7A11, SMYD3, SNCA, SOD1, SOX2, SPI1, SPN, SREBF2, ST3GAL2, ST6GAL1, ST6GALNAC2, STAT3, SYP, TACR1, TACR3, TAS2R16, TAS2R38, TBX19, TF, TGFB1, TIMELESS, TLR2,
TLR3, TLR4, TLR5, TLR6, TLR7, TLR8, TLR9, TNF, TPH1, TPH2, TRAF6, TRPA1, TRPM3, TRPV1, USP48, VIP, VWF, ZNF385D, ZNF423

Identifier: DOID:302
Synonyms: substance abuses
Parent terms: is a substance-related disorder
Child terms with annotated genes: opioid abuse (28); antidepressant type abuse (5); alcohol use disorder (188); phencyclidine abuse (7); amphetamine abuse (99); cocaine abuse (39); polysubstance abuse (1); Intravenous Substance Abuse (1); cannabis abuse (20)
